GO term: dopachrome isomerase activity
Species: Arabidopsis thaliana
Database: Gene Ontology annotations
Description: Catalysis of the reaction: L-dopachrome = 5,6-dihydroxyindole-2-carboxylate.
Identifier: GO:0004167
Synonyms: dopachrome delta-isomerase activity
Parent terms: is a intramolecular oxidoreductase activity, transposing C=C bonds
Aspect: molecular function
Evidence codes: IEA electronic annotation

Genes annotated directly (1):
- AT5G57170 (Tautomerase/MIF superfamily protein): enables, IEA
